Organism: Homo sapiens
Source: Enrichr library lncHUB lncRNA Co-Expression
Set type: genes whose expression correlates most with the named gene across public RNA-seq samples
Resource: https://amp.pharm.mssm.edu/lnchub/

Genes (100):
AKAIN1 AMPD2 ANKRD60 APLP1 ARC ASB18 ATP1A3 B4GAT1 BEX1 BSCL2 CDH18 CDK5R2 CDS2 CELF3 CELF6 CHGA CHGB CHRNA3 CHRNB4 CLSTN3 CPLX2 CYB561 DBH DDC DGKK
DMRTC1 DMRTC1B DUSP26 DZIP3 EGFLAM EML5 ENO2 FAIM2 FAM162B FAM163A FAM163B GAGE10 GAGE12C GAGE12D GAGE12E GAGE12J GAGE13 GAGE2A GPRASP1 GPRASP2 HAND2 HCN1 HNRNPUL2-BSCL2 INA INSRR
JPH4 KCNH5 KCNK9 KIFAP3 L1CAM MAB21L1 NDRG4 NEUROD4 NYAP1 PAK3 PGAP4 PHOX2A PHOX2B PREPL PRLHR PROKR1 PTPRN RAB3C RALYL RGS4 RGS5 RIMBP2 RIPPLY2 RUNDC3A SCG2
SERPINB13 SERPINB4 SEZ6L2 SLC18A1 SLC35D3 SLC6A2 SLC7A14 ST8SIA3 SYP SYT4 TAGLN3 TBX20 TCEAL6 TERF2IP TH TLX2 TMEM130 TMEM179 UCHL1 UNC5A UNC80 VAT1L VWA5B2 ZDBF2 ZNF25

Gene list: LINC01699
